Organism: Schizosaccharomyces pombe
Source: PomBase single-locus phenotype annotations

Genes whose perturbation gives this phenotype (2):
- erf4 (palmitoyltransferase complex subunit Erf4): erf4delta (deletion, Western blot assay) PMID:23843742
- erf2 (palmitoyltransferase Erf2): erf2delta (deletion, Western blot assay) PMID:23843742

Phenotype: abolished protein palmitoylation during meiosis
A cellular process phenotype in which the palmitoylation of one or more specific proteins, or of specific protein sites, does not occur during one or both meiotic nuclear divisions.
Identifier: FYPO:0002511
Synonyms: abolished protein palmitoylation during meiotic nuclear division; protein palmitoylation abolished during meiosis; protein palmitoylation absent during meiosis
Parent terms: is a abolished protein palmitoylation; is a abnormal protein palmitoylation during meiosis
